TG(18:3(6Z,9Z,12Z)/18:2(9Z,12Z)/22:4(7Z,10Z,13Z,16Z))
Homo sapiens, Harmonizome dataset HMDB Metabolites of Enzymes

Link: http://www.hmdb.ca/metabolites/HMDB53060
Set type: metabolite
Association: protein-metabolite associations by manual literature curation
Measurement: association by literature curation

Genes (34):
CD36, DGAT2, APOE, LIPC, APOA5, LIPG, MOGAT3, LIPE, CES1, LIPA, CPT1A, PNLIPRP1, APOC3, DGAT1, P4HB, MOGAT2, PNLIP, CPT2, LIPF, CPT1B, PNPLA3, MGLL, CEL, MTTP, LPL,
SLC27A1, PNLIPRP2, APOA1, MOGAT1, APOB, PLB1, PNPLA4, CETP, APOA4
